PLP1 (Homo sapiens): relations recorded in MSigDB transcription factor motif sets

PLP1 has its expression controlled by FOXO4; GTF2A1; GTF2A2; IRF1; IRF8; KAT2B; LEF1; MEIS1; NF1; REPIN1; ZNF384.